Noonan syndrome
Xenopus tropicalis, Alliance of Genome Resources disease annotations

A RASopathy that is characterized by mildly unusual facial features, short stature, heart defects, bleeding problems, skeletal malformations, and many other signs and symptoms.

Identifier: DOID:3490
Synonyms: familial Turner syndrome; female pseudo Turner syndrome; male Turner's syndrome; Male Turner Syndrome; Noonan's syndrome; Noonan Ehmke Syndrome
Parent terms: is a monogenic disease; is a RASopathy; is a congenital heart disease; is a connective tissue disease; is a Craniofacial Abnormalities
Child terms with annotated genes: Noonan syndrome 1 (4); Noonan syndrome 2 (1); Noonan syndrome 3 (4); Noonan syndrome 4 (1); Noonan syndrome 5 (1); Noonan syndrome 6 (1); Noonan syndrome 7 (1); Noonan syndrome 8 (1); Noonan syndrome 9 (1); Noonan syndrome 10 (1); neurofibromatosis-Noonan syndrome (1); Noonan syndrome 13 (1); Noonan syndrome 11 (1); Noonan syndrome 12 (1); Noonan Like Syndrome (2)
Evidence codes: IEA electronic annotation

Associated genes (20):
- ptpn11b (protein tyrosine phosphatase, non-receptor type 11, b): implicated via orthology, IEA based on csw (Dme)
- kras (KRAS proto-oncogene, GTPase): implicated via orthology, IEA based on KRAS (Hsa)
- braf (B-Raf proto-oncogene, serine/threonine kinase): implicated via orthology, IEA based on BRAF (Hsa)
- serpine1 (serpin peptidase inhibitor, clade E (nexin, plasminogen activator inhibitor type 1), member 1): marker via orthology, IEA based on SERPINE1 (Hsa)
- rit1 (Ras-like without CAAX 1): implicated via orthology, IEA based on RIT1 (Hsa)
- plg (plasminogen): marker via orthology, IEA based on PLG (Hsa)
- ptpn6 (protein tyrosine phosphatase non-receptor type 6): implicated via orthology, IEA based on csw (Dme)
- lztr1 (leucine zipper like post translational regulator 1): implicated via orthology, IEA based on LZTR1 (Hsa), lztr1 (Dre)
- cbl (Cbl proto-oncogene, E3 ubiquitin protein ligase): implicated via orthology, IEA based on cbl (Dre)
- apaf1 (apoptotic peptidase activating factor 1): implicated via orthology, IEA based on Apaf1 (Mmu)
- spred2 (sprouty related, EVH1 domain containing 2): implicated via orthology, IEA based on SPRED2 (Hsa)
- raf1 (Raf-1 proto-oncogene, serine/threonine kinase): implicated via orthology, IEA based on RAF1 (Hsa)
- rasa2 (RAS p21 protein activator 2): implicated via orthology, IEA based on RASA2 (Hsa)
- ptpn11 (protein tyrosine phosphatase, non-receptor type 11): implicated via orthology, IEA based on PTPN11 (Hsa), csw (Dme)
- igf1 (insulin like growth factor 1): marker via orthology, IEA based on IGF1 (Hsa)
- sos1 (SOS Ras/Rac guanine nucleotide exchange factor 1): implicated via orthology, IEA based on SOS1 (Hsa)
- LOC100486059 (uncharacterized LOC100486059): implicated via orthology, IEA based on csw (Dme)
- igfals (insulin like growth factor binding protein acid labile subunit): marker via orthology, IEA based on IGFALS (Hsa)
- plat (plasminogen activator, tissue): marker via orthology, IEA based on PLAT (Hsa)
- klkb1 (kallikrein B1): marker via orthology, IEA based on F11 (Hsa)

Further genes annotated to more specific terms (10):
hras, krasl, mapk1, mras, nf1, nras, ppp1cb, rras2, shoc2, sos2
